microRNA set: EPSTI1
Species: Homo sapiens
Database: miEAA, miRTarBase mature

microRNAs (2):
- hsa-miR-146a-5p
- hsa-miR-654-5p
